# intestinal epithelial cell differentiation

Organism: Rattus norvegicus
Source: Gene Ontology annotations
Aspect: biological process
Evidence codes: IEA electronic annotation; ISO sequence orthology

The process in which a relatively unspecialized cell acquires specialized features of a columnar/cuboidal epithelial cell of the intestine.

Genes annotated directly (3):
- Cbfa2t2 (CBFA2/RUNX1 partner transcriptional co-repressor 2): involved in, ISO
- Cdx2 (caudal type homeo box 2): involved in, IEA; ISO
- Ptk6 (protein tyrosine kinase 6): involved in, IEA; ISO

Genes annotated directly: acts upstream of or within, ISO (4):
- Gata4 (GATA binding protein 4)
- Gata5 (GATA binding protein 5)
- Gata6 (GATA binding protein 6)
- Sav1 (salvador family WW domain containing protein 1)

Further genes annotated to more specific terms (22):
Arx, C1galt1, Cdh1, Cdkn1a, Dicer1, Hif1a, Hoxa5, Il6st, Klf5, Mir203, Mir7-1, Mir7-2, Nkx3-2, Prdm1, Si, Spdef, Src, Tigar, Tmigd1, Tyms, Yap1, Yipf6

Identifier: GO:0060575
Parent terms: is a columnar/cuboidal epithelial cell differentiation; part of digestive tract development
Child terms with annotated genes: intestinal epithelial cell development (21); intestinal type I enteroendocrine cell differentiation (1); intestinal type L enteroendocrine cell differentiation (1); intestinal type N enteroendocrine cell differentiation (1)
